Organism: Canis lupus familiaris
Source: Gene Ontology annotations
Aspect: biological process
Further genes annotated only to more specific terms: 3952
Evidence codes: IEA electronic annotation

Genes annotated directly: involved in, IEA (57):
- A0A8I3MI75
- A0A8I3PLU2
- ACVR2A (activin A receptor type 2A)
- ACVR2B (activin A receptor type 2B)
- ADGRV1 (adhesion G protein-coupled receptor V1)
- ATP1A2 (ATPase Na+/K+ transporting subunit alpha 2)
- CACNA1D (calcium voltage-gated channel subunit alpha1 D)
- CNR2 (cannabinoid receptor 2)
- CPE (carboxypeptidase E)
- CRB1
- DLL1 (delta like canonical Notch ligand 1)
- DLL4 (delta like canonical Notch ligand 4)
- EFNA2 (ephrin A2)
- EFNA4 (ephrin A4)
- EFNA5 (ephrin A5)
- FRAS1 (Fraser extracellular matrix complex subunit 1)
- FREM1 (FRAS1 related extracellular matrix 1)
- FREM2 (FRAS1 related extracellular matrix 2)
- FSHB (follicle stimulating hormone subunit beta)
- GHSR (growth hormone secretagogue receptor)
- GJA1 (gap junction protein alpha 1)
- GJA10 (gap junction protein alpha 10)
- GJA3 (gap junction protein alpha 3)
- GJA4 (gap junction protein alpha 4)
- GJA5 (gap junction protein alpha 5)
- GJA8 (gap junction protein alpha 8)
- GJA9 (gap junction protein alpha 9)
- GJB1 (gap junction protein beta 1)
- GJB2 (gap junction protein beta 2)
- GJB3 (gap junction protein beta 3)
- GJB4 (gap junction protein beta 4)
- GJB5 (gap junction protein beta 5)
- GJB6 (gap junction protein beta 6)
- GJB7 (gap junction protein beta 7)
- GJC1 (gap junction protein gamma 1)
- GJC2 (gap junction protein gamma 2)
- GJC3 (gap junction protein gamma 3)
- GJD2 (gap junction protein delta 2)
- GJE1 (gap junction protein epsilon 1)
- GPER1 (G protein-coupled estrogen receptor 1)
- GPR176 (G protein-coupled receptor 176)
- GRM4 (glutamate metabotropic receptor 4)
- GRM6 (glutamate metabotropic receptor 6)
- GRM7 (glutamate metabotropic receptor 7)
- GRM8 (glutamate metabotropic receptor 8)
- ITGB4 (integrin subunit beta 4)
- JAG1 (jagged canonical Notch ligand 1)
- JAG2 (jagged canonical Notch ligand 2)
- LOC119868825 (gap junction gamma-3 protein-like)
- MLNR (motilin receptor)
- NTRK3 (neurotrophic receptor tyrosine kinase 3)
- PDGFB (platelet derived growth factor subunit B)
- RAB11FIP2 (RAB11 family interacting protein 2)
- SLC8A1 (solute carrier family 8 member A1)
- SLC8A2 (solute carrier family 8 member A2)
- SLC8A3 (solute carrier family 8 member A3)
- TSPAN32 (tetraspanin 32)

GO term: cell communication
Any process that mediates interactions between a cell and its surroundings. Encompasses interactions such as signaling or attachment between one cell and another cell, between a cell and an extracellular matrix, or between a cell and any other aspect of its environment.
Identifier: GO:0007154
Parent terms: is a cellular process
Child terms with annotated genes: signal transduction (3779); cell-cell signaling (357); axon target recognition (1); cell communication by electrical coupling (7); transmission of nerve impulse (28); extracellular matrix-cell signaling (3); cell communication involved in cardiac conduction (18)
